Darvon
Homo sapiens, DSigDB

Evidence: approved drug, PubChem bioassay activity

Targets (3):
- DRD3 (dopamine receptor D3)
- OPRM1 (opioid receptor mu 1)
- TDP1 (tyrosyl-DNA phosphodiesterase 1): Potency 38.1789 uM; Potency 42.8374 uM
